Organism: Homo sapiens
Source: Probes & Drugs

Targets (4):
- PRE2: inhibitor; covalent
- PRE3: inhibitor; covalent
- PUP1: inhibitor; covalent
- PRCB: inhibitor; covalent

Compound: FELLUTAMIDE B
